spermatogenic failure 85
Rattus norvegicus, Rat Genome Database disease ontology annotations

A spermatogenic failure characterized by globozoospermia and reduced progressive motility that has material basis in homozygous mutation in the SPACA1 gene on chromosome 6q15.

Identifier: DOID:0070584
Synonyms: SPGF85
Parent terms: is a autosomal recessive disease; is a male infertility due to globozoospermia
Evidence codes: ISO sequence orthology

Genes annotated directly (1):
- Spaca1 (sperm acrosome associated 1): ISO from ClinVar; ISO from OMIM
